# primary autosomal recessive microcephaly 24

Organism: Danio rerio
Source: Alliance of Genome Resources disease annotations
Evidence codes: IEA electronic annotation

A primary autosomal recessive microcephaly that has material basis in homozygous mutation in the NUP37 gene on chromosome 12q23.

Associated genes (1):
- nup37 (nucleoporin 37): implicated via orthology, IEA based on NUP37 (Hsa)

Identifier: DOID:0051035
Synonyms: MCPH24
Parent terms: is a autosomal recessive primary microcephaly
